Organism: Homo sapiens
Source: Enrichr library Elsevier Pathway Collection
Set type: genes taking part in a curated pathway
Resource: http://www.transgene.ru/disease-pathways/

Genes (11):
AR, BRCA1, EGR1, GDF15, MAPK1, MAPK8, OAS1, RNASEL, SP1, STAT1, TP53

Gene set: RNase L Signaling in Prostate Cancer
